# mitochondrial protein catabolic process (GO:0035694)

Organism: Homo sapiens
Source: miEAA, GO Annotations indirect mature

microRNAs (182):
hsa-miR-510-3p hsa-miR-1228-3p hsa-miR-328-5p hsa-miR-151a-5p hsa-let-7b-5p hsa-miR-4779 hsa-miR-505-3p hsa-miR-3141 hsa-miR-200a-3p hsa-miR-6165 hsa-miR-646 hsa-miR-4701-5p hsa-miR-6745 hsa-miR-6788-5p hsa-miR-324-5p hsa-miR-7111-5p hsa-miR-374a-5p hsa-miR-513a-5p hsa-miR-103a-3p hsa-miR-1292-5p hsa-miR-143-5p hsa-miR-3913-5p hsa-miR-3934-3p hsa-miR-5698 hsa-miR-6870-5p
hsa-miR-6825-5p hsa-miR-1976 hsa-miR-30a-5p hsa-miR-873-5p hsa-miR-6779-5p hsa-miR-363-5p hsa-miR-6838-5p hsa-miR-539-5p hsa-miR-6780a-5p hsa-miR-6885-5p hsa-miR-6804-5p hsa-miR-6799-5p hsa-miR-6877-3p hsa-miR-3165 hsa-miR-1178-5p hsa-miR-1233-5p hsa-miR-4467 hsa-miR-371a-5p hsa-miR-2682-3p hsa-miR-1255b-5p hsa-let-7a-5p hsa-miR-4435 hsa-miR-6790-3p hsa-miR-6081 hsa-miR-500a-5p
hsa-miR-548ad-3p hsa-miR-6848-3p hsa-miR-6840-3p hsa-miR-30b-3p hsa-miR-3178 hsa-miR-137-3p hsa-miR-4726-3p hsa-miR-192-5p hsa-miR-6513-5p hsa-miR-6089 hsa-miR-6134 hsa-miR-4645-5p hsa-miR-4722-5p hsa-miR-4654 hsa-miR-7109-3p hsa-miR-1257 hsa-miR-30d-5p hsa-miR-3663-5p hsa-miR-3135b hsa-miR-7106-5p hsa-miR-1914-5p hsa-miR-30c-2-3p hsa-miR-663a hsa-miR-6729-3p hsa-miR-6854-5p
hsa-miR-6764-5p hsa-miR-6778-5p hsa-miR-504-3p hsa-miR-4728-5p hsa-miR-1255a hsa-miR-571 hsa-miR-4523 hsa-miR-6887-5p hsa-miR-4768-3p hsa-miR-205-3p hsa-miR-24-3p hsa-miR-6821-3p hsa-miR-7977 hsa-miR-122-5p hsa-miR-3664-5p hsa-miR-4648 hsa-miR-4524b-5p hsa-miR-221-3p hsa-miR-3187-3p hsa-miR-15b-5p hsa-miR-765 hsa-miR-4471 hsa-miR-342-3p hsa-miR-6809-5p hsa-miR-1321
hsa-miR-4755-3p hsa-miR-891b hsa-miR-203a-3p hsa-miR-4781-3p hsa-miR-6781-3p hsa-miR-424-5p hsa-miR-4723-5p hsa-miR-3689c hsa-miR-4430 hsa-miR-7109-5p hsa-miR-27a-3p hsa-miR-6770-3p hsa-miR-548s hsa-miR-335-5p hsa-miR-299-3p hsa-miR-145-5p hsa-miR-21-5p hsa-miR-1205 hsa-miR-4679 hsa-miR-7854-3p hsa-miR-6131 hsa-miR-4284 hsa-miR-210-3p hsa-miR-3652 hsa-miR-8059
hsa-miR-6843-3p hsa-miR-4673 hsa-miR-3934-5p hsa-miR-6785-5p hsa-miR-2278 hsa-miR-887-5p hsa-miR-665 hsa-miR-1915-3p hsa-miR-3938 hsa-miR-151b hsa-miR-1286 hsa-miR-877-3p hsa-miR-15a-5p hsa-miR-331-3p hsa-miR-4730 hsa-miR-6883-5p hsa-miR-6499-3p hsa-miR-5693 hsa-miR-4524a-5p hsa-miR-497-5p hsa-miR-4769-5p hsa-miR-4778-3p hsa-miR-6888-5p hsa-miR-1276 hsa-miR-1908-5p
hsa-miR-372-5p hsa-miR-1228-5p hsa-miR-6787-5p hsa-miR-588 hsa-miR-195-5p hsa-miR-30c-1-3p hsa-miR-27b-3p hsa-miR-34a-5p hsa-miR-383-3p hsa-miR-6795-5p hsa-miR-191-5p hsa-miR-141-3p hsa-miR-15b-3p hsa-miR-4715-5p hsa-miR-16-5p hsa-miR-6499-5p hsa-miR-503-5p hsa-miR-6819-3p hsa-miR-2355-5p hsa-miR-215-5p hsa-miR-3689a-3p hsa-miR-451b hsa-miR-1273h-5p hsa-miR-450a-1-3p hsa-miR-3122
hsa-miR-4716-5p hsa-miR-764 hsa-miR-125a-3p hsa-miR-5187-3p hsa-miR-3689b-3p hsa-miR-6826-5p hsa-miR-149-3p
